cellular response to interleukin-3
Bos taurus, Gene Ontology annotations

Any process that results in a change in state or activity of a cell (in terms of movement, secretion, enzyme production, gene expression, etc.) as a result of an interleukin-3 stimulus.

Identifier: GO:0036016
Synonyms: cellular response to IL-3
Parent terms: is a response to interleukin-3; is a cellular response to cytokine stimulus
Aspect: biological process
Evidence codes: IEA electronic annotation

Genes annotated directly (2):
- GSK3B (glycogen synthase kinase 3 beta): involved in, IEA
- SH2B3 (SH2B adaptor protein 3): involved in, IEA
